# fucose-1-phosphate guanylyltransferase activity

Organism: Rattus norvegicus
Source: Gene Ontology annotations
Aspect: molecular function
Evidence codes: IBA biological aspect of ancestor; IEA electronic annotation; ISO sequence orthology

Catalysis of the reaction: beta-L-fucose 1-phosphate + GTP + H+ = diphosphate + GDP-beta-L-fucose.

Genes annotated directly (1):
- Fpgt (fucose-1-phosphate guanylyltransferase): enables, IBA; IEA; ISO

Identifier: GO:0047341
Synonyms: GTP:fucose-1-phosphate guanylyltransferase activity
Parent terms: is a guanylyltransferase activity
